Organism: Homo sapiens
Source: Enrichr library Rummagene signatures
Set type: gene sets mined from supplementary tables of open-access papers
Resource: https://rummagene.com/

Labelled down (396):
AASS, ABCA1, ACBD7, ACOXL, ACTC1, ADAM19, ADAMTS9, ADGRG1, AFF2, AHNAK, AK4, AK4P3, ALDOC, ALPK2, AMER1, AMIGO2, AMOT, ANKRD1, ANKRD44, ANKRD6, ANO5, ANP32A, ANP32CP, ANPEP, APLNR,
APOA2, ARG1, ARHGAP28, ARRDC3, ASIC1, ASRGL1, ATP12A, ATP2B4, ATP6V0A4, BAMBI, BMF, BMP2, BMP4, BMPER, BNIP3, BTG2, BTK, C1R, CA11, CA12, CACNA2D3, CACNG4, CADPS, CALB1, CAMK2N1,
CAMKV, CAPN2, CCDC169, CCDC172, CCDC80, CCDC92, CCL26, CD24, CD53, CDC42EP1, CDCA7L, CDH10, CDH11, CDH2, CDX2, CER1, CFAP95, CFC1, CFC1B, CHD7, CHI3L1, CIART, CLDN4, CLEC4D, CLEC6A,
CNKSR2, CNKSR3, CNR2, CNTFR, COLEC12, CRABP2, CSH1, CSH2, CSHL1, CSNK1G1, CTDSPL, CXCL12, CXCL14, CXCL16, CYP24A1, CYP26A1, DAZ1, DAZ2, DAZ3, DAZ4, DAZL, DDX43, DEFB128, DKK1, DLX3,
DNAI7, DOC2B, DOK6, DPF1, DPPA5, DPYSL3, DUSP6, EDIL3, EDNRB, EFNA1, ELFN1, ELMO1, EMP1, ENC1, ENPEP, EOMES, EPHA7, ERP27, ETV1, EVX1, FADS3, FAM124A, FAM162B, FAM221A, FAM89A,
FAT4, FBN2, FBP1, FGD4, FGF16, FGFR3, FLRT3, FMOD, FN1, FOLR1, FRAS1, FRAT2, FRRS1, FSHR, FZD2, FZD7, GABRQ, GAD1, GAD2, GATA2, GATA3, GATA6, GBA1, GH1, GH2,
GLI3, GLIPR2, GPM6B, GPR160, GPRC5A, GPX2, GREB1L, GRHL2, GRIA1, GXYLT2, GYPA, GYPB, GYPE, HAND1, HAS2, HDGF, HEG1, HELLS, HESX1, HHLA1, HMGA2, HORMAD1, HOXA1, HOXA2, HOXA5,
HOXA9, HOXB6, HSD17B6, HSPB8, HUS1, ID1, ID2, ID3, IGFBP4, IL13RA1, IL13RA2, IL1A, IL6ST, IQSEC2, ITGA5, ITGA6, ITGAV, ITGB8, ITPRID1, ITPRID2, JAZF1, JUP, KDM4C, KLF4, KRT19,
KRT23, LAYN, LBH, LEF1, LGR5, LHFPL4, LHX1, LIFR, LIPG, LIX1, LRRN4, LRRTM1, LYPD6B, MACROH2A1, MACROH2A2, MAP2, MBNL3, MCOLN3, MED12, MINAR1, MIXL1, MKRN1, MKRN4P, MMP2, MSGN1,
MSX2, MUC15, MYCT1, MYL4, MYL7, MYOCD, MYORG, NANOG, NANOGP1, NANOGP8, NAV2, NDRG2, NEXN, NFE2L3, NID1, NKD1, NOX4, NPY1R, NR5A2, NRIP1, NRP1, NRP2, NTF3, NTS, ODC1,
P4HA1, PAIP2B, PARM1, PCBP4, PCLAF, PCSK1, PDIA6, PDZD4, PHC1, PIK3AP1, PIM2, PIPOX, PLA2G2A, PLA2G7, PLAAT3, PLAGL1, PLEKHA2, PLXNA2, PMP22, PPFIBP1, PRDM14, PREX1, PRKAR2B, PRKD1, PROK1,
PRTG, PRUNE2, PSTPIP2, PTCHD4, PTPRZ1, PYGM, RAB25, RARG, RASGEF1B, RASGRP1, RASGRP3, REEP6, REP15, RGS4, RGS5, RHOB, RHOBTB3, RNF125, RNF217, RSPO3, RTL5, RYR3, S100A3, SAMHD1, SCGB3A2,
SEMG1, SEMG2, SEPTIN6, SERPINF1, SHC3, SHISA3, SKAP2, SLC16A10, SLC23A2, SLC25A16, SLC40A1, SLC44A2, SLC46A3, SLC7A11, SLCO1C1, SLCO2A1, SLCO4C1, SLPI, SNAI1, SNAI2, SOX15, SOX2, SP5, SP8, SPATS2,
SPOCK1, SRPX2, ST6GALNAC5, ST8SIA3, STAB2, STC2, STOM, SYTL5, TACR1, TBC1D23, TBC1D9, TBL1X, TBL1Y, TBL2, TBX22, TBX3, TBXT, TCAF1, TCF7L1, TEAD1, TENT5B, TERF1, TFAP2A, TFCP2L1, TGFB1,
TGFBR3, TIMP3, TIMP4, TLR4, TMEM154, TMEM266, TMEM54, TMOD1, TMPRSS11E, TNFRSF9, TNFSF15, TNS4, TOX3, TRHDE, TRIML2, TUBE1, UNC119, USP3, USP44, UTF1, VAMP1, VGLL1, VSIG10, VSNL1, WDHD1,
WLS, WNT5A, WNT8A, ZEB2, ZNF117, ZNF436, ZNF483, ZNF490, ZNF518B, ZNF595, ZNF708, ZNF716, ZNF718, ZNF726, ZNF728, ZNF732, ZNF750, ZNF90, ZSWIM3, ZSWIM6, ZYG11A

Set: PMC4162954-12864 2014 6430 MOESM3 ESM.xlsx-2102Ep-Genes Deregulated In 2102Ep Cells After SOX2 Knock-Down FDR-corrected P-value 0 05
Study: PMC4162954
